Gene group: Filamin family (FLN)
Species: Homo sapiens
Database: HGNC gene groups
Description: Filamins are a family of high molecular mass cytoskeletal proteins that organize filamentous actin in networks and stress fibers. References: PMID:11336782.
Identifier: HGNC group 1889

Members (3):
- FLNA (filamin A)
- FLNB (filamin B)
- FLNC (filamin C)
